Organism: Candida albicans SC5314
Source: Gene Ontology annotations
Aspect: biological process
Evidence codes: IBA biological aspect of ancestor; IMP mutant phenotype

Genes annotated directly (2):
- VPS34 (phosphatidylinositol 3-kinase): acts upstream of or within, IMP PMID:11223944
- KAR9 (Kar9p): involved in, IBA

Further genes annotated to more specific terms (4):
CAALFM_C111250WA, KAR3, MYO1, NIP100

GO term: nuclear migration along microtubule
The directed movement of the nucleus along microtubules within the cell, mediated by motor proteins.
Identifier: GO:0030473
Synonyms: microtubule cytoskeleton-dependent nuclear positioning; microtubule cytoskeleton-dependent nucleus positioning; microtubule-dependent nuclear positioning; microtubule-dependent nucleus positioning; microtubule-mediated nuclear migration; nuclear migration, microtubule-mediated
Parent terms: is a nuclear migration; is a organelle transport along microtubule
Child terms with annotated genes: nuclear migration involved in conjugation with cellular fusion (2); dynein-driven meiotic oscillatory nuclear movement (1); nuclear migration during mitotic telophase (2)
